BRD4 (bromodomain containing 4) (part 13 of 18)
Homo sapiens, GTRD 20.06

Method: at least one ChIP-seq meta-cluster of the factor in the promoter, -1000 to +100 bp from the transcription start site

Bound genes, continued:
PCDHB18P, ENSG00000242411, MIR6881, MYL5, ACTMAP, ENSG00000236164, LARP4, ENSG00000280042, AC016831.5, GXYLT1P6, BLK, ENSG00000228959, ENSG00000213087, LRRC41, ENSG00000258440, AC137894.1, GPR39, SPIDR, CACNB1, RRM1, AL033381.1, GPR78, SELL, PLAG1, UBR3,
LY6S-AS1, MEOX2, IGLV1-47, TBC1D10B, CHKB-CPT1B, ENSG00000175170, ENSG00000272410, ENSG00000229400, CCSAP, SPANXN1, RPS28P5, KDM8, ENSG00000283635, ENSG00000255968, RPL34P24, ENSG00000231799, OSBP, ENSG00000243498, LINC02728, TWF1, RNPS1, ENSG00000234136, TUBAP11, HNRNPA3P5, RNU4-10P,
DCAF8, ENSG00000250536, RN7SL124P, IGLVVII-41-1, AC023595.1, BEND5, MIR3978, ZNF474, ENSG00000278887, AL158825.2, HSPH1, RNU6-645P, AC008147.2, AC098850.2, RNU4-39P, RN7SKP127, LINC02569, RPL5P6, ENSG00000253552, TRBV6-1, AC016405.2, AC092574.2, TEX41, ALG1, LAMC1,
MAT2A, PKHD1-AS1, ENSG00000239881, ENSG00000214003, ENSG00000226779, ATXN7, BRPF3, RNU1-139P, H4C16, ENSG00000234800, LOC101928087, ENSG00000255232, RNU6-333P, SETD6, PYY, ENSG00000270718, GATD3, ANKRD6, ENSG00000272897, ZNF439, ASPSCR1, KPNA2P1, AL592211.1, LOC100506235, EEF1B2,
AC090617.2, MIR3148, HMBOX1, PPM1K, HOXB7, SLC7A1, ENSG00000280435, ENSG00000271560, LINC01785, COL4A2-AS1, ZNF77, CUL2, ENSG00000270587, ENSG00000234946, AC010201.1, AC007349.4, ENSG00000214560, GOLGA8Q, LINC01928, RN7SKP119, ENSG00000250400, AL096828.1, TUBB2B, STAM-DT, DHX57,
DYSF, ENSG00000228081, RPL7AP63, RN7SL378P, VRK3, RN7SL704P, ANKRD60, ENSG00000257580, AL020994.1, CDH26, ENSG00000254829, PAGE1, DDX59-AS1, ENSG00000263293, CLDN24, SOS2, PSMA6P3, PPY, KHK, ENSG00000269646, AC022150.2, RN7SL282P, SLC16A12-AS1, ENSG00000249215, ENSG00000224092,
RN7SL203P, AKAP8, EVI2B, ENSG00000270654, CUEDC2, FSD1, CCDC149, ENSG00000240652, MLH1, MME, ZFP2, ENSG00000255517, LOC124904701, TULP3, ENSG00000276673, ATMINP1, ENSG00000226964, ENSG00000244604, TRPC6, ENSG00000264655, TMEM30CP, AFF4, PANK2, EYA2-AS1, ENSG00000240040,
SNORD115-7, TESK2, SNRPA1, MVB12B, GEMIN5, AL033384.2, MT-TD, LOC124900562, CCT5P1, PRDM1, RNU6-563P, ENSG00000229546, BORCS5, ROBO3, ENSG00000232874, MIR153-2, RING1, ADAD2-AS1, RNU6-391P, WIPF1, SPMIP2, ENSG00000227706, MMEL1-AS1, TRAJ31, AC016168.1,
RNU6-447P, AC245140.2, TPI1, ENSG00000241767, SCARNA20, AC009063.3, RNA5SP22, DYNLT3, RPS29P23, MARK2P5, RNU4ATAC15P, PPP1R36, GYPE, RPL7P30, ZNF784, LINC01287, ENSG00000225832, ENSG00000213509, PUS7L, RASGRP3, ENSG00000234644, ENSG00000249423, NLN, CARD9, CRADD-AS1,
DDX11L10, ATP13A2, AC135782.2, AC068985.1, ENSG00000226753, LINC01194, ATXN1L, AF121898.1, ANKRD10, APOC4, ENSG00000228076, SNORD114-5, CECR2, ENSG00000223508, EPSTI1, ENSG00000203321, YWHAEP4, C2CD4B, SPRYD7P1, AL139099.4, PTPRD, SLC35B4, ENSG00000269242, AC096921.2, ENSG00000224256,
CLP1, RPP25, RPS5, TEAD4, EPS8L2, ENSG00000231441, ENSG00000278875, CEACAM21, MAP3K8, ENSG00000262801, ST6GALNAC6-1, PCAT19, LRFN2, AC002472.1, PIK3R5-DT, USH2A, ENSG00000276586, RNU6-1206P, EVA1A-AS, AC131274.1, PPARGC1A, ENSG00000233918, RPE, ENSG00000257402, PPIAP20,
NLGN1-AS1, LINC00477, ENSG00000222438, AC078795.3, AC245884.9, MIR3176, HEY1, RN7SL246P, SNCAIP-AS2, FOXO1B, ANTXR1, AC007834.1, USP31, AL359378.1, AC090527.3, DRC7, ENSG00000273536, TMCC1-DT, LINC00964, AC008125.1, TMEM234, RN7SL659P, FMO3, ENSG00000223815, LOC124900428,
GTF2F2P2, DEFA9P, AL121768.1, DSPP, ENSG00000280422, ATP5PO, ENSG00000271499, ALPP, ENSG00000279757, PKD1L2, RN7SL744P, ENSG00000228335, ARID3C, RPS26P9, CFAP418, ZNF337, AL356414.1, TUBB1, ENSG00000237639, TVP23C-CDRT4, SERPINA7, RN7SKP258, LINC02035, WDR43, RNA5SP234,
MAP3K21, ENSG00000235957, ENSG00000229989, ENSG00000268938, ENSG00000218772, LOC105377489, ENSG00000201640, RPS5P5, TEX55, AL445493.2, ENSG00000228643, AC005912.2, ENSG00000248493, AC010595.1, REPIN1, PMPCB, AC007950.2, RNU6-1170P, ENSG00000251112, ENSG00000249017, BCL2L11, AC026991.1, LINC00513, AC091059.1, AL021707.6,
ENSG00000258790, CLDN8, CDK18, TRAJ34, FDXR, MS4A7, ENSG00000255311, ENSG00000226415, ENSG00000271991, ENSG00000279366, RNU6-1283P, RPS15P8, ENSG00000266946, LINC02753, LINC02502, YARS1, LOC124902108, PCOLCE, AC024257.5, KCNJ10, LNCHR1, SPDYC, OPRM1, ENSG00000260357, ENSG00000231546,
SERTM1, FHIP2A, AC005920.3, RNU6-533P, ENSG00000226644, RNU6-1078P, AC023403.1, RN7SL78P, LINC01819, ENSG00000283627, DRC1, CHST2, UBE2Q2P7, ENSG00000272081, MIR652, ENSG00000272657, PAK3, VN1R32P, RPS15AP30, AL357093.1, AC078960.1, PRAP1, ENSG00000271099, RPS6KA5, LMO2,
CLN5, ENSG00000270983, BOLA3-DT, AC074257.1, RPS7, NLRP11, NBPF21P, NHERF1, LOC105375614, RNF207, TMOD1, ENSG00000237347, ENSG00000255318, LINC01176, CRAT37, ENSG00000280196, SPATS2L, SAXO2, TRAJ12, AC091488.1, ENSG00000213713, AC007570.1, AC105275.2, RBBP8, ENSG00000271654,
AL133304.1, PPBPP2, OR4H12P, TRAPPC6B, ENSG00000244171, AL033381.2, PPIB, IGKV6D-41, ATP5MF-PTCD1, RPL31P59, FN3KRP, ENSG00000276397, TEKTL1, KRT8P18, AL360091.1, ENSG00000261608, EWSR1P1, CBX2, ENSG00000214178, LRGUK, ENSG00000265460, ENSG00000255204, GSDMB, LINC00278, SLC46A1,
AL355482.2, AC008040.5, UTP4, GTF2B, CAMKV, AL604028.1, GPR37, RNASE10, ALG6, LILRB1, ENSG00000237590, AC022916.4, ENSG00000232848, IGHV3OR16-9, NOS1, SLC16A4, PNMA1, LOC107986951, ENSG00000253869, PEG13, H2BW1, GAS2L3, ENSG00000173867, AP002815.1, SIGLEC11,
FANCB, RN7SL332P, SPPL2A, ENSG00000243925, SNHG10, RPL13, AL031848.2, MIR30A, CABP5, PKD2, AC012065.1, LINC02691, SLITRK2, ENSG00000232903, LINC02323, RNU6-462P, AC046130.2, WSPAR, RNU6-341P, GATA5, NEURL4, CCDC162P, MIR548H1, ENSG00000179031, ENSG00000258732,
RNU6-1054P, KDM3B, EBF4, LOC112268032, RNA5SP478, SLC27A6, ENSG00000257114, LOC105375070, MIR4288, ENSG00000277694, ATXN7L2, TNFSF9, BPIFB1, GRM2, ENSG00000232050, DISP1, RN7SL405P, SURF6, AP001189.4, FKBP4, LUC7L2, AC242426.3, TNS1, SZT2, ENSG00000233712,
ABCF2, LOC105374041, ENSG00000266978, AHNAK2, KRT18P38, NEK9, ENSG00000283010, A3GALT2, CDKAL1, AC060766.4, AHCTF1, PPM1A, ENSG00000281584, LOC124904434, CLDN3, LINC01022, MAP3K12, LRBA, ENSG00000228600, DPY30, TAT, ARSA, AL162726.1, ENSG00000186369, ZIC4,
RNU6-481P, SMG5, ENSG00000255463, ENSG00000278972, ENSG00000237977, CCDC57, ENSG00000253879, ENSG00000267507, KDM2B, MPPED1, GPR119, ENSG00000267336, RNU6-858P, MIR548H5, LOC124902076, ENSG00000233937, IFI27, AC016257.1, PTPN23, MRPL41, ENSG00000223657, CCL8, AL360181.1, RNU6-346P, OXR1,
PPIAP65, RNU6-1280P, ENSG00000260188, ENSG00000278446, AL391863.1, SSTR5, TMEM101, AL807757.1, ALKBH7, AC007378.1, RRP15, ENSG00000258120, ENSG00000280260, FBXL18, ENSG00000233111, ZIM2-AS1, CASP3, GREM2, RPF2P1, WDR77, XIRP1, ENSG00000283355, HMGB1P11, MUCL1, NXF1,
KCNG1, MICALL2, MROH6, AL022724.2, AC010719.1, LOC124900346, DPPA4P2, SMG7, ENSG00000229906, TSLIG3C, SPON2, ENSG00000257489, CCDC88C, IFT70B, GNL3L, ENSG00000188707, ATP6V0E2, SLC14A2, RNA5SP378, AC022188.1, APOL5, ENSG00000224861, PSD, PIK3CA-DT, GJD2,
AC004528.2, TACO1, REL-DT, INSRR, USP32P1, ANKHD1-DT, LINC01126, ENSG00000248365, AC136475.9, ENSG00000279271, ENSG00000250249, ACAD11, ENSG00000224795, MROH7, LINC00165, ENSG00000258446, ENSG00000254481, CERS6-AS1, ENSG00000223429, AUH, RNU6-743P, METTL14, TMPRSS11CP, PMS2P1, AL160004.1,
ENSG00000248215, ENSG00000203395, PCNP, ENSG00000187999, WDR75, ENSG00000234556, MRPL35P4, ENSG00000257730, RPL12P3, LOC124904965, ENSG00000270914, PICSAR, ENSG00000255919, NIM1K, ENSG00000276678, ENSG00000229840, NIBAN1, IFT80, ENSG00000213386, SNORD6, ENSG00000235090, ENSG00000224689, PTP4A2, KLF10, ENSG00000228285,
TMEM45A, MIR1255B2, CENPS-CORT, LCP1, ENSG00000270252, ENSG00000230777, BX119904.2, AC011131.1, MIR548E, AL390195.1, ACTN3, ENSG00000281267, UBE2I-AS1, SLC24A4, RNU6-953P, LINC00640, GOLGA8A, MIR4438, MTDH, BTN3A1, ENSG00000251670, ENSG00000279459, RNA5SP23, CITED4, RN7SL498P,
FOXL1, RPL13AP, NDUFA3P4, GNA12, AC087190.2, C1orf94, ENSG00000231461, ENSG00000213279, AC009542.1, ISL2, MTND2P5, ZYXP1, AC126407.1, RGS22, LINC03046, RNU6-807P, MTCH2P4, SMIM29, MED20, ENSG00000249996, ENSG00000234699, ENSG00000236021, TBC1D10C, AC025048.1, LINC02643,
AC132872.1, RPS3AP32, LOC101928894, SPEN-AS1, UBE2J2, LOC105375166, BRME1, ENSG00000259108, ARSD, AC021755.3, ARHGEF3-AS1, ENSG00000280368, ENSG00000257681, MIR6858, RPL15P1, AC105398.1, COBLL1, ENSG00000278330, ENSG00000256681, ADRA2A, C21orf91, IARS2, ENSG00000227063, GACAT2, IGHVII-15-1,
VPS13A, ENSG00000259348, STARD7, AP003174.1, CBLL1-AS1, UNC5C, HMGA2, ENSG00000236246, ZNF713, POPDC2, PIGB, MUC17, CYP2D8P, SNORA49, NCAPD3, ZNF696, ENSG00000232599, ENSG00000265916, ENSG00000251424, BX649601.1, ENSG00000229416, ANXA8, LENEP, ENSG00000231344, ENSG00000242324,
CAVIN1, ST14, GZMB, ZWILCH, ENSG00000250441, RBMXL3, LOC124906146, ENSG00000224054, SCG2, PNMA3, ENSG00000249002, ENSG00000229816, ENSG00000224410, ENSG00000279255, ENSG00000231654, ARHGEF6, PSMA2, INKA2-AS1, H2AC11, BICD1-AS1, AC026691.1, AC005828.5, LLPH, LOC100422627, NCAPD2P1,
RN7SL452P, RNU6-107P, LINC02064, ENSG00000248770, ENSG00000238262, ENSG00000213644, ENSG00000273472, SCAMP4, AC245014.3, AC036222.2, DEFB110, ENSG00000237580, FSCN2, AP002856.1, RPL34P27, AC008663.1, ENSG00000237154, DCAF16, ENSG00000259581, RAC1P9, SEC61G-DT, CAD, MRPL15, ENSG00000261313, MIR6515,
COG8, FSTL3, MUL1, LOC100505942, RNU6-1267P, ENSG00000281039, ENSG00000259637, POLR1G, CTSF, PECR, RAB40AL, NDST4, TMEM275, ENSG00000229509, AC010245.2, ZW10, TAAR2, PLOD3, RNU6-125P, ENSG00000282527, H1-0, FBLL1, DSCR8, ENSG00000232482, LOC100421336,
AL359706.1, ENSG00000270680, ZNF423, RAG1, ENSG00000228438, ENSG00000255065, RN7SL163P, B3GALT1-AS1, PILRA, ENSG00000224252, PI4KB, KIDINS220, WDTC1, ADH4, MAP7D2, ADGRA2, SIGLEC5, ANKRD18EP, BSPRY, PEBP4-AS1, ENSG00000255568, HORMAD2-AS1, ENSG00000241397, MIR384, RNU6-171P,
ADM, RN7SL314P, ENSG00000232605, ENSG00000261595, ZNF74, AC006960.3, LINC00348, BIN3, RNU6-1158P, EFNA5, RHOH, RNU6-1154P, LINC01695, SFI1, PRMT5, ENSG00000280380, HELQ, KRT7-AS, LINC02192, AP002383.2, MYRIP, RPL26P12, ENSG00000272822, AC009041.4, C17orf113,
KIAA0586, SBF1, ENSG00000255188, AL121890.2, ARL17B, VTRNA1-2, MIR4526, PRRG3, ENSG00000219294, RPL6P2, MPHOSPH10P1, C3orf85, LOC105375781, IKZF2, ENSG00000237978, AC073626.1, ZNF528-AS1, GMPR2, TNFSF18, MIR3909, NMNAT1, LOC100421202, SNORA78, ENSG00000199730, ENSG00000267452,
GNA14, AF015720.1, ENSG00000225920, AC007485.1, MYO15A, IGHV3-49, ENSG00000241641, MIR515-2, RPLP0P4, LINC00515, MIA2-AS1, PUS7, ZNF675, VCL, PGAM1P11, ENSG00000250331, AC087190.3, TMEM97, LSS, ANKK1, AC079385.3, ENSG00000248682, ENSG00000273007, TRIM46, ENSG00000232104,
WARS1, CHL1-AS1, ENSG00000274269, ENSG00000266202, ENSG00000258380, ENSG00000231304, MRPS6, USP46-DT, AL162742.1, CSN1S2AP, ENSG00000248238, ZFAND2B, MAGEA1, FRG1, KLHL33, LOC100533677, CTLA4, ENSG00000275069, TRDD3, AC005523.1, ENSG00000243939, CNTROB, LINC00881, SP100, BMP3,
CBY2, FOXK2, ENSG00000229853, AL133551.1, ENSG00000218996, TDRD10, ENSG00000270846, RNU6-387P, CAPN3, WNT16, GUCY1B1, LINC02855, SLC25A28, TNKS2, PDCL3P7, FCN1, RNU6-711P, MAMLD1, APIP, ZIC5, HMGN3, PLEKHO1, CCDC137P1, AC105345.1, LPCAT4,
MIR1976, ENC1, ZNF775, LINC02552, ENSG00000279103, OR6K2, LOC124901508, C2orf15, AC026780.2, GORAB-AS1, PICK1, RPS2P35, SHISAL1, TNC, AKR1B10P2, UGT1A10, UGT3A2, ENSG00000232455, AC011461.1, OR2AG1, RNF32, ENSG00000275772, AC104640.1, AC123786.1, ENSG00000275307,
TGFBR2, TEX13B, H3P36, AC010327.5, SNORD50B, CENPN, ENSG00000280217, ENSG00000255364, ACVR2B, ENSG00000267036, ENSG00000236257, RN7SL303P, ENSG00000259098, AL391645.1, BSN, RAPGEF4, ENSG00000253111, PACRGL, AC145207.2, AC091564.5, ZNF123P, AC027279.1, ENSG00000236337, BIRC2, AC005304.1,
PLA2G4A, AC113347.4, AC023421.2, COQ5, RNU6-917P, HSD17B8, LOC124900212, SOD2, MIR3925, RPL11P5, PRADC1, MRPL11, CNR2, MANEA-DT, AL354696.1, ENSG00000253126, RPL34P28, AL450263.1, DUSP10, RACK1P3, SNORA80C, ADCY8, ZPBP, ENSG00000279704, RN7SL252P,
RN7SKP235, RNU4-25P, ARMCX4, SMIM15, AC023510.1, RAB30, ENSG00000272663, HLA-DQB1, ENSG00000228340, EP400, ENSG00000267938, LOXL3, ENSG00000244273, ENSG00000270745, ENSG00000203804, GALNT2, ENSG00000187952, SNHG20, RN7SL737P, BTNL3, RNU6-366P, WDR11-DT, CFAP74, ACTR3-AS1, LOC124900320,
ENSG00000235211, ENSG00000225066, BNIP3P24, ENSG00000272068, AL021707.1, LINC02201, EVX1-AS, DSCR4, KRT36, AC092117.1, AP001107.5, ENSG00000265451, BPI, IL10, PNMA5, CPSF1, ENSG00000280201, THEMIS2, SNHG8, RAB37, GREB1L, TOR1A, OR2F2, RN7SL652P, AC145423.2,
TNNI2, IMP4, ENSG00000236136, DIP2C-AS1, AL139246.1, ACTR3B, ENSG00000224157, RUSF1, IGHV7-81, ENSG00000274330, LINC01149, RIMOC1, CMYA5, SERPINF1, ENSG00000200243, TBC1D5, RPL41, TRGC1, ENSG00000225063, SUMO2, ENSG00000279877, AC005486.1, DRD2, SLC16A1P1, RNU6-813P,
KRT222, RNU6-359P, ENSG00000177770, CYP1D1P, LIN7C, CCNYL7, DMC1, STK25, POU3F3, FGFR3P6, ABL1, TMEM132A, ENSG00000223723, LOC124906143, ENSG00000279620, NEK3, LOC391741, DCUN1D5, RN7SKP197, FNDC10, ENSG00000243328, KNSTRN, PLEKHA2, KDELR2, FAM156A,
MIR548F1, ENSG00000217680, RNU6-189P, IFIT2, ENSG00000253801, HCK, TEX19, PLEKHD1, ENSG00000254572, LOC124906340, OR2L5, PLEKHM3, OXTR, MGAT2, ZNF18, GABRA5, AC108515.1, NVL, PRKAR2B, LOC780529, ADGRF3, FBXO2, AP000936.1, TMEM174, RNY1,
LINC02219, ISY1-RAB43, CRYBG2, LOC124901220, LOC100420385, ENSG00000238249, LINC00467, GSN-AS1, ENSG00000267924, MGAT4EP, GAL3ST3, RNU2-13P, ENSG00000213393, RAPH1, RAB40B, IGHV5-51, LOC124904767, CBX3P10, LINC01069, IGHD1-14, OTOA, AL161782.1, ENSG00000276637, CLCA1, SRMS,
MIR4420, DCP1B, ENSG00000258968, ENSG00000232027, MIR5697, PXK, LOC102724594, MIR138-2, ENSG00000226196, ENSG00000226466, ENSG00000239265, LINC02884, CHCHD2, MFF-DT, CFL1, CANX, AC092687.1, ST3GAL2, GHRLOS, MTND4P12, SEMA7A, POU6F1, ENSG00000221571, ENSG00000260274, ENSG00000249852,
ENSG00000250767, ENSG00000259917, AC090791.1, MTND5P27, OLR1, LOC100421513, ENSG00000227486, AC073133.2, RNU6-293P, H4C5, RPLP1, AC005307.1, RPL13AP11, CIAO1, RNA5SP113, PHF13, ENSG00000231722, LOC105377203, PRR19, TUBB8P3, ENSG00000267561, MRPL20, ENSG00000265614, FREY1, ENSG00000235166,
ENSG00000273025, PLPP5, SNORD82, AC121764.1, PRKCE, ACVR1, ERBB4, KIF20A, KLF2P2, ENSG00000267191, RPL15P9, ENSG00000225221, VWA3A, TAS2R18P, ENSG00000248552, ENSG00000277809, ZACN, VAMP1, AL022341.2, AC104667.1, LUZP6, ENSG00000235008, ENSG00000279476, PFN2, SPHAR,
RPS28, ENSG00000139323, PDK4, CETP, AC012456.1, CD93, AL136090.1, RNU6-653P, AC104051.1, ENSG00000279542, RAB3B, MS4A13, ENSG00000279127, PMF1-BGLAP, RPAIN, LOC105371430, SALL4, CT45A11P, BCAS3-AS1, AC118755.2, AL590408.1, IL20, AC130456.4, IRAK1BP1, AC068418.2,
PTENP1, MYH7B, AC013726.1, S100A15A, BEX4, ENSG00000207922, SNORD116-3, KLC2, SPINK4, AOAH, ZP2, ENSG00000237517, PRODHLP, PPP2R1A, ENSG00000236018, JADE3, SOCS5P4, FAM169BP, ERAP1, ENSG00000225370, ZNF326, GOLGA2P9, HIPK3, TAS2R40, F11,
ENSG00000254042, ST7-OT4, GBX1, STOML2, OLA1, PPP1CA, AHDC1, CRYGGP, ENSG00000235013, MR1, TMEM8B, ENSG00000228259, AC020922.4, ENSG00000258759, ENSG00000234789, MIR8052, ENSG00000259564, ENSG00000276528, ENSG00000227817, ENSG00000271511, ENSG00000232504, GBP1, ENSG00000231378, ENSG00000254696, ZSCAN20,
LINC00504, ENSG00000257683, AVPI1, ENSG00000261730, SAXO1, AK3P3, DNAAF3-AS1, NFYB, RPL34P7, INS, CFAP184-OT1, SORBS2-AS2, ENSG00000234425, ZNF687-AS1, LAG3, SMIM10, ENSG00000279128, RN7SL352P, ENSG00000254879, AF127577.3, ETNK1, MARF1, INTS6L, PCDH11Y, LINC02908,
UFL1, H2BC15, AL356608.1, RN7SL713P, ENSG00000280215, MEFV, H2AL3, AC108102.1, ATP6V0D2, RNA5SP528, ENSG00000271959, CDV3, SNCAIP-AS3, TAB1, PECAM1, NQO1, AMBRA1, LINC02200, AC021231.1, ENSG00000270569, PRSS59P, ZKSCAN2, OXCT1, TRIM26, ENSG00000253549,
AL161937.1, LOC391092, ZNF781, TADA3, TSSC2, ENSG00000237026, KHSRPP1, ARFGAP2, ENSG00000248457, SPATA31B1P, AC100872.2, TRAV39, AP000350.6, ZNF324, ENSG00000282980, DGUOK, SLC24A1, MT-TQ, ENSG00000232200, ENSG00000237920, ENSG00000279683, FAM193B, IGHV3-48, ENSG00000215283, CPS1,
ENSG00000261227, DSCAM-AS1, AC078776.1, ENSG00000226284, MYOM2, RN7SL657P, LRRC57, VWCE, ENSG00000232999, SRI, NRROS, ENSG00000278860, ENSG00000271149, NFIB, HNF4A, ENSG00000234663, MIR454, ENSG00000279925, AC008808.1, TRAJ51, ENSG00000275198, NKX2-3, ENSG00000217527, MAPK12, AC005005.3,
LOC100421782, PCGF2, SDK2, RPL21P137, ENSG00000269421, FHL1, ARL2-SNX15, ENSG00000218676, ENSG00000279865, ENSG00000257649, NDUFB1, STRBP, AL137856.1, PSPN, ARSI, ENSG00000236533, ENSG00000228217, LINC01210, AL596188.1, ARCN1, CHD9, ENSG00000270273, RNU6-661P, AL162430.2, DOT1L,
RNU6-1138P, NME2, DUSP6, TMEM219, RN7SKP134, ST8SIA5, RPL5P33, ENSG00000283108, ZNF444, RPL5P22, TTF1, ENSG00000260430, LSM6, ENSG00000263312, ENSG00000253493, ENSG00000233480, ENSG00000260976, RPS10P31, AC007327.2, GHDC, AC015802.4, IGSF5, CEP250, CETN3-AS1, VPS37C,
UQCRB, PKD1L1, GNG4, ENSG00000268758, TGFB1I1, ZNF876P, MIR634, ENSG00000266373, ENSG00000257643, ECE2, DOP1B, MIR3668, AL512380.1, DOCK7-DT, AC107980.1, AC108099.1, AC122138.1, ZNF782, TTC12-DT, BCAS1, ENSG00000213058, PDLIM5, ADSS2, AL034347.1, AC018557.1,
EHMT1, AC012555.2, AC068790.7, C5, TRDJ3, ENSG00000274915, AC092608.1, RPL13AP25, RAB36, SH3BP1, ZNF804A, FBXO33, CR2, RN7SL153P, FAM167A-AS1, LOC644335, ENSG00000276089, RPL21P74, AL133304.2, ENSG00000228322, SEH1L, RN7SL716P, OR5M5P, AP005264.1, AC242022.1,
RARA, RPL7P60, DOLPP1, PDLIM1, ENSG00000237276, ENSG00000233979, ENSG00000255883, ENSG00000214405, KLRG2, SELPLG, DCAF17, YY1AP1, ZMYND8, ENSG00000180385, PSD4, FAM228B, ACAD8, TCP1, ENSG00000237879, MIR6854, SCUBE2, LINC01506, ENSG00000229485, SLITRK5, SPRR3,
HAPLN4, ENSG00000259241, SWSAP1, AC112176.1, IFNG, RN7SL574P, AC005096.1, ZNF140, ENSG00000271980, AL022334.2, MEIS1, ENSG00000225067, STAM, ADNP2, ZDHHC1P1, CCDC144NL, PKHD1L1, ENSG00000272021, ENSG00000259924, SSR4, ENSG00000270513, PDXP, AC004381.1, MBD2, RPL17P27,
COLEC12, CACNA1D, XPOTP1, TCEAL4, MIR3660, LOC102723670, LOC115308161, AP005203.1, KPNB1-DT, TRMT44, TUBAP10, RN7SL678P, SPINDOC, LINC02014, AC016751.1, SLC29A1, LEFTY2, TP53TG1, VAMP8, UPK1B, SELENOF, KDM2A, SMC4, ENSG00000258148, AC090099.1,
ENSG00000250942, AC126763.1, RNU6-839P, FALEC, SCRG1, LOC100288590, MIR3131, GPATCH11, DNAJB6P4, NMUR1, MRNIP, ANAPC10, LPAR3, RNF180, MALSU1, FAM30A, LOC105372107, KU-MEL-3, CIC, AL590490.1, FNDC9, ENSG00000261442, ENSG00000278586, ENSG00000227073, SLC35A5,
LIMK2P1, ENSG00000213383, NRAV, LOC100130731, ZBTB20-AS5, PPFIA2, H2AC14, ENSG00000271086, RHCG, ANKRD28, ENSG00000224159, AC131009.2, THAP9-AS1, MTCO1P53, CPD, SLC25A18, TIAM1, ENSG00000242365, ENSG00000258197, ENSG00000279628, TMEM60, ACOX3, TIMM10B, RNASE13, ADHFE1,
AL355922.3, EPHX1, ENSG00000242119, NSUN2, NKX2-1, EMG1, SLC9A6, FGL2, RPL22L1, ENSG00000256982, RNU1-5P, RNU6-1109P, RNA5SP277, AC068880.3, NOTCH2P1, ENSG00000229609, MIR5188, LOC124907725, ALOX15P2, AC005262.2, CHI3L1, ENSG00000223620, AL392172.1, CIDEC, ENSG00000226549,
ENSG00000249738, XRCC2, AP000697.1, STX16-NPEPL1, EIF2B4, RN7SKP34, INTS4P1, SLC71A1, ENSG00000263063, CNKSR1, ENSG00000248122, MIR383, ENSG00000231154, MCM3AP, RPS6KA2, AC007497.1, AL589843.1, RNU7-4P, SNORD96B, KLF16, ENSG00000268133, AC091182.2, SGCZ, SASH3, STARD3NL,
B3GALNT2, MIR3936, FAM86KP, PDK2, ENSG00000235062, ENSG00000267282, THUMPD2, JAGN1, ITFG2-AS1, XIAPP1, RNU6-389P, LYSMD3, ENSG00000205579, RHOXF1P2, AC022164.1, ENSG00000275106, ENSG00000265428, NUP210L, UBE2C, RN7SL68P, NME1P1, HERPUD1, AC022558.2, ARHGAP10, ENSG00000248538,
MIR3617, RCC1L, ZFP28-DT, ENSG00000231878, RPL17P43, RNA5SP456, ENSG00000267157, LINC02761, NAA20, TRAJ26, S1PR4, SNAP25, FTH1P9, RAB5B, ALDOC, AC020907.4, ENSG00000238022, PRDM14, AP001043.1, GAREM2, TERB1, ENSG00000269383, ENSG00000231211, RNA5S11, NAAA,
ENSG00000280194, LELP1, ENSG00000250715, RNU1-2, LRP8, RAB9B, XPNPEP3, ENSG00000227241, TNNI3, MIR4634, LRRC7-AS1, ENSG00000251455, MIR34AHG, CA14, KLHDC7B, RN7SL624P, ENSG00000279749, ENSG00000271340, LOC124904795, SNCB, MDFIC, PTH2, THRIL, CPSF1P2, ENSG00000280104,
CMIP, HES7, GHSR, CHRNA5, ENSG00000259068, ENSG00000233659, ADAMTSL4-AS2, ENSG00000230330, SSTR4, MCAM, DPP9-AS1, SKAP1, PCED1B, CCDC38, ENSG00000259848, GOLIM4, ENSG00000242358, SLC12A9, ENSG00000240359, ENSG00000245970, ENSG00000214702, RNF2, FCHO2, EPB41L4A, ENSG00000186543,
AP003467.1, TMEM52, ENSG00000239600, CUTC, SLF2, GPR37L1, LRRK1, ENSG00000254719, ENSG00000257221, LINC02299, TMEM150A, ZNF558, MIR548AG2, AL158207.2, EPS8L1, ENSG00000256349, ENSG00000233268, ENSG00000257986, PRP4K, ENSG00000280063, ENSG00000253196, RNA5SP92, ENSG00000232505, COX17, TNFSF10,
ENSG00000273851, ENSG00000223595, RPSAP58, ADRM1, PIGP, LINC01892, GEM, CCDC50, H2AC8, RNU6-123P, HHIP, GIRGL, ENSG00000250568, COX6CP14, ENSG00000248986, RNU6-1218P, AL590727.1, SKA2, SETBP1, SLC25A44, LIN28A, PRKAR1AP1, ENSG00000219329, WDR44, ENSG00000189089,
TRAV8-4, WFIKKN2, TASL, ENSG00000226968, OR4K3, ENSG00000251405, ENSG00000120709, LRRC14B, GPRC5D-AS1, ITGB3BP, NIPAL3, AL451137.2, AC122719.2, MT1HL1, OTOGL, ZNF862, USP50, MIR595, LOC100419692, ANKRD26, ENSG00000232553, GET1, AC013356.2, CFDP1, ENSG00000232380,
RILPL1, CMC4, LOC124900637, CPNE8, P3R3URF, ENSG00000259992, NOP16, ENSG00000251467, DLGAP4, C10orf90, ENSG00000259950, ENSG00000227358, CATIP-AS1, ZNF492, C17orf100, TRPC6P1, C11orf21, LINC02166, ENSG00000261823, RNASEK, P3H2, ENSG00000223899, MARCHF10, ENSG00000250986, ENSG00000241636,
CD74, TRAV9-2, NKAPL, SPEM3, AL513320.1, SKAP2, ENSG00000270632, PDE11A-AS1, MIR191, ENSG00000230104, CICP12, ARHGAP31-AS1, ZBED4, LOC105377366, SDR39U1, ENSG00000204429, THTPA, RNU6-242P, AP003123.1, MIR548F2, ENSG00000213785, ACD, CDK5RAP2, AC020900.1, FGF13,
SESTD1, IGLJ5, PORCN, RN7SL66P, SEC23A, KRTAP4-6, ZNFX1, ENSG00000226636, FRMD6-AS1, SERPINA1, SPIN2B, ENSG00000228601, SLC12A2, RPS6KA1, NUDCD1, ENSG00000261071, MITD1, BAHD1, OR56A5, ARIH2, MYO1F, ENSG00000236274, TMEM102, LINC00664, AL596087.3,
IGSF3, TPCN2, RAPGEFL1, ENSG00000270619, ENSG00000231240, ENSG00000228974, UBR7, RF02164, GCFC2, BACE1-AS, ENSG00000272546, OR13A1, EPM2AIP1, ENSG00000241661, PLSCR4, TVP23B, ENSG00000233858, KRT18P37, AL133320.2, FAP, STMN3, SMPD2, ENSG00000280283, MINDY1, RMDN2,
SLC39A12, EMBP1, AC011456.1, CRYBG1, ENSG00000226962, LINC01168, MAP3K13, ENSG00000228695, BX072579.1, PLEKHA3, ACOT1, LINC01968, RNU6-735P, ENSG00000233720, ENSG00000237380, COLQ, C9orf152, IL17REL, LHFPL7, XRCC4, RPSAP8, MIR4728, ENSG00000231822, IAH1, SNU13,
IDS, AC096588.1, BSND, PSMG2, ENSG00000267145, ENSG00000261416, LOC107984399, MAP9, RN7SL863P, CYP4F2, SLC15A3, GNAS-AS1, HSD52, C12orf43, ARHGAP4, DLL1, PDK1P2, SIRPG-AS1, NTM-AS3, QTMAN, ZNF581, SNORD3J, XRN2, ZNF561, AC107993.1,
ENSG00000231711, ENSG00000280987, AC093157.2, ENSG00000271404, LOHAN2, ENSG00000260624, VN1R13P, FXYD3, TRGJP1, KLHL30, ENSG00000253294, RNA5SP354, ENSG00000254854, ENSG00000230256, FAAP24, AKR1A1, ZNF695, ENSG00000270766, COX8C, B3GNTL1P1, HCAR1, AC009065.1, LINC00877, SLC12A5-AS1, EPHA1-AS1,
ACTG1P25, AL513523.3, SNORA56, ENSG00000260082, RECQL, SBNO1-AS1, GAPDHP62, BCAN, CES3, CTSV, RRH, RASD2, LOC124904986, AC017100.1, ENSG00000261208, NFU1, IFNW1, ENSG00000255900, AC073342.2, RPL13AP19, AC144521.1, ENSG00000216966, ENSG00000246283, LINC03199, AJ009632.2,
ENKUR, KCNN4, ZNF665, FUT4, NAA10, CIDEA, CALCR, CMC1, TBK1, ENSG00000249238, ZNF697, AC091849.2, PLEKHH2, TMC7, RPL12P49, RN7SL220P, DMGDH, PPP4R2P5, ENSG00000227212, ZNF536, GTPBP4, ENSG00000233438, ENSG00000233396, CYP2B7P, MIR770,
RPL18AP13, PLBD2, KCNS2, LOC101926956, TMEM41A, CEBPA, BCL3, RIOX2, AC079310.1, SH3GLB2, DNAJC13, AC108488.2, ENSG00000267484, ECI2, LINC01538, RPL12P43, TRIM13, ENSG00000236648, CCKBR, MIR4431, AC013391.3, HOXA6, PLEK2, TRAJ1, TSPAN15,
WDR72, AL158151.3, RPL23AP76, RPL28P2, GSTO1, FOS, ENSG00000235945, COX6B2, MIR3616, HOXC-AS1, FAM209B, LINC02189, OR52E8, NADK2-AS1, FAIM2, PRM2, ENSG00000268975, ENSG00000229325, FANCG, ENSG00000250698, ENSG00000272617, TMEM130, LOC102723413, ENSG00000224616, LINC00687,
DSG2-AS1, AC092338.1, MIR3663, FLAD1, ENSG00000236172, AC005387.2, ENSG00000225613, AC078842.2, SEPTIN1, RAB3A, ENSG00000259931, ENSG00000229900, LOC646012, DACT2, ENSG00000237319, RIBC2, GLRX3P1, LOC124900259, AC010729.2, ENSG00000249237, ENSG00000267642, MAGEA8, CLEC2L, FAM13A, AC092142.2,
SLC38A3, AL353801.3, IGHV7-56, SF3A1, PCYT1B, ENSG00000270714, ENSG00000267209, INTS1, AC009336.2, ENSG00000258741, FLRT2, HMGA1, ENSG00000225446, ENSG00000242308, ENSG00000279497, DNAJA1, ENSG00000264813, AP003174.2, AL138899.1, RNF4, ZNF160, DMKN, ENSG00000179420, SDCBP, EIF1AX-AS1,
PAGE3, ENSG00000266923, ENSG00000259404, ENSG00000150076, NFE2L2, SLC9A5, RN7SL169P, SNORD14B, LOC100289037, LINC01339, TAAR6, SMYD3, UBA6, AL022328.3, POMZP3, PPIAP49, ENSG00000253858, SERTM2, UBL7-DT, ANKRD33BP1, ACTR10, MIR7151, ENSG00000226641, HES5, ENSG00000234436,
PIPSL, ZNF257, ENSG00000271793, ENSG00000278918, VNN2, EIF1AY, DIRC3, PTGR1, DEPDC7, RPS3AP46, LOC101928797, ZNF526, RNU2-63P, ENSG00000253954, UBAP1L, CDONP1, ENSG00000238063, SNORA70G, CREB3L2, ENSG00000256263, KIF2A, ENSG00000250519, NMB, CGAS, PDE6B,
EIF4BP3, ENSG00000214132, RPLP0P10, RAB11B, PHGR1, RN7SL300P, GSTA1, CD180, OR56A1, ENSG00000227988, ZMYND11, ENSG00000232259, FAM25EP, C6orf136, EIF2AK1, CYLD-AS2, RAD51-AS1, CDX4, RN7SL748P, ZNF91, MPP4, ENSG00000237294, ENSG00000229723, ENSG00000250437, COL18A1,
AC011287.2, ENSG00000240197, AL162258.2, AC040936.1, LINC03065, LINC00661, RNU6-1291P, KCTD7, KCNF1, CFAP251, CFHR1, HAVCR1P1, LINC00870, ENSG00000228703, WDR36, ITPR3, ENSG00000260608, AC009961.1, MAEL, ANAPC15, RPL17P8, ENSG00000124224, OFD1, SIL1, AL161638.2,
PIK3R3, SPRTN, LGI2, AFG3L1P, CAPN1, PP2D1, MAMSTR, IGHJ4, RFPL2, ENSG00000250156, ENSG00000274197, ZNF446, ENSG00000228986, VPS13B-DT, POU6F2, LOC124904642, ENSG00000242440, AC022726.1, SAMTOR, FDCSP, PPFIBP2, ENSG00000229658, RNU6-526P, CARS1-AS1, EGFLAM-AS5,
RGS5, MIR603, SPECC1P2, MSH2, SRSF11, VPS37D, TBC1D2B, ENSG00000246889, RTEL1, ENSG00000262074, INTS9, RPS3AP24, GOLGA6L2, STK17B, TRBV29OR9-2, YBX2, UACA, SGK2, RN7SL649P, RUBCN, ENSG00000278237, AFG1L, DUOXA1, CPN2, ENSG00000267396,
PTPDC1, ENSG00000266904, RPL36P12, NDUFS1, FLYWCH2, LDLRAD2, PFDN1P2, ETFRF1P1, ABCB10P3, MIR6077, MRRF, RN7SL32P, KCNAB2, SOWAHCP5, ENSG00000228007, RPL31P46, ZNHIT3, LOC124906141, ENSG00000226085, PRSS56, KRT18P41, GPKOW, FGF12, AL158832.1, CARD16
